Set: regulation of systemic arterial blood pressure mediated by a chemical signal
Species: Homo sapiens
Database: Harmonizome dataset GO Biological Process Annotations
Description: The regulation of blood pressure mediated by biochemical signaling: hormonal, autocrine or paracrine. (Gene Ontology, GO_0003044)
Link: http://amigo.geneontology.org/amigo/term/GO:0003044
Set type: biological process
Association: gene-biological process associations from curated gene annotations
Measurement: association by literature curation

Genes (25):
ACE, ACE2, AGT, AGTR1, AGTR2, AVPR1A, AVPR1B, AVPR2, CORIN, CYBA, CYP11B2, DRD3, DRD5, ECE1, EDN1, EDN2, EDN3, ENPEP, HSD11B2, NOS3, NOX1, OXTR, RASL10B, RPS6KA2, SERPINF2
